Organism: Mus musculus
Source: Alliance of Genome Resources disease annotations
Evidence codes: IEA electronic annotation

Associated genes (1):
- Prdm8 (PR domain containing 8): implicated via orthology, IEA based on PRDM8 (Hsa)

Disease: progressive myoclonus epilepsy 10
A progressive myoclonus epilepsy characterized by onset of progressive myoclonus, ataxia, spasticity, dysarthria, and cognitive decline in the first decade of life that has material basis in homozygous or compoud heterozygous mutation in the PRDM8 gene on chromosome 4q21.21.
Identifier: DOID:0111445
Synonyms: early-onset Lafora body disease; EPM10; progressive myoclonic epilepsy 10
Parent terms: is a autosomal recessive disease; is a progressive myoclonus epilepsy
